MP_ABNORMAL_INNER_CELL_MASS_MORPHOLOGY
Mus musculus, MSigDB 2026.2.Mm, Mammalian Phenotype Ontology

any structural anomaly of the cells of the blastocyst that develop into the body of the embryo and some extraembryonic tissues

Exact source: MP:0002718

Members (109):
- Gnl3 (guanine nucleotide binding protein nucleolar 3)
- Pdcd2 (programmed cell death 2)
- Smarca5 (SNF2 related chromatin remodeling ATPase 5)
- Tgs1 (trimethylguanosine synthase 1)
- Ctnnb1 (catenin beta 1)
- Birc5 (baculoviral IAP repeat-containing 5)
- Aurkb (aurora kinase B)
- Ttc1 (tetratricopeptide repeat domain 1)
- Emg1 (EMG1 N1-specific pseudouridine methyltransferase)
- Zfp830 (zinc finger protein 830)
- Thoc3 (THO complex 3)
- Pdcd7 (programmed cell death 7)
- Dad1 (defender against cell death 1)
- Mtor (mechanistic target of rapamycin kinase)
- Thoc1 (THO complex 1)
- Smarcc1 (SWI/SNF related BAF chromatin remodeling complex subunit C1)
- Uba3 (ubiquitin-like modifier activating enzyme 3)
- Klf5 (Kruppel-like transcription factor 5)
- Dhx8 (DEAH-box helicase 8)
- Zpr1 (ZPR1 zinc finger)
- Cdc25a (cell division cycle 25A)
- Mga (MAX gene associated)
- Racgap1 (Rac GTPase-activating protein 1)
- Aurka (aurora kinase A)
- Itgb1 (integrin beta 1 (fibronectin receptor beta))
- Incenp (inner centromere protein)
- Ndel1 (nudE neurodevelopment protein 1 like 1)
- Polr1b (polymerase (RNA) I polypeptide B)
- Bard1 (BRCA1 associated RING domain 1)
- Rae1 (ribonucleic acid export 1)
- Ctnna1 (catenin alpha 1)
- Taf12 (TATA-box binding protein associated factor 12)
- Ptpn11 (protein tyrosine phosphatase, non-receptor type 11)
- Mcm10 (minichromosome maintenance 10 replication initiation factor)
- Cherp (calcium homeostasis endoplasmic reticulum protein)
- Arpc3 (actin related protein 2/3 complex, subunit 3)
- Mis18a (MIS18 kinetochore protein A)
- Cdc7 (cell division cycle 7)
- Tbcc (tubulin-specific chaperone C)
- Tubgcp2 (tubulin, gamma complex component 2)
- Cnot3 (CCR4-NOT transcription complex, subunit 3)
- Tada3 (transcriptional adaptor 3)
- Osbp (oxysterol binding protein)
- Cenpa (centromere protein A)
- Mad2l1 (MAD2 mitotic arrest deficient-like 1)
- Cops3 (COP9 signalosome subunit 3)
- Znhit1 (zinc finger, HIT domain containing 1)
- Mybl2 (Myb proto-oncogene like 2)
- Serpinb5 (serine (or cysteine) peptidase inhibitor, clade B, member 5)
- Hnf1b (HNF1 homeobox B)
- Fgfr2 (fibroblast growth factor receptor 2)
- Pold1 (polymerase (DNA directed), delta 1, catalytic subunit)
- Trim59 (tripartite motif-containing 59)
- Atp6v0c (ATPase, H+ transporting, lysosomal V0 subunit C)
- Ctcf (CCCTC-binding factor)
- Mbtps1 (membrane-bound transcription factor peptidase, site 1)
- H2az1 (H2A.Z variant histone 1)
- Cops5 (COP9 signalosome subunit 5)
- Sall4 (spalt like transcription factor 4)
- Fen1 (flap structure specific endonuclease 1)
- Taf10 (TATA-box binding protein associated factor 10)
- Ect2 (epithelial cell transforming 2)
- Ssrp1 (structure specific recognition protein 1)
- Haus4 (HAUS augmin-like complex, subunit 4)
- Brd4 (bromodomain containing 4)
- Nup93 (nucleoporin 93)
- Ppp4c (protein phosphatase 4, catalytic subunit)
- Ruvbl2 (RuvB-like AAA ATPase 2)
- Lonp1 (lon peptidase 1, mitochondrial)
- Ssb (small RNA binding exonuclease protection factor La)
- Chd8 (chromodomain helicase DNA binding protein 8)
- Zfp24 (zinc finger protein 24)
- Csnk2b (casein kinase 2, beta polypeptide)
- Kansl3 (KAT8 regulatory NSL complex subunit 3)
- Ttk (Ttk protein kinase)
- Scfd1 (Sec1 family domain containing 1)
- Taf5 (TATA-box binding protein associated factor 5)
- Mnat1 (menage a trois 1)
- Dmbt1 (deleted in malignant brain tumors 1)
- Ahctf1 (AT hook containing transcription factor 1)
- Rbbp4 (retinoblastoma binding protein 4, chromatin remodeling factor)
- Taf8 (TATA-box binding protein associated factor 8)
- Mcrs1 (microspherule protein 1)
- Cdk12 (cyclin dependent kinase 12)
- Pikfyve (phosphoinositide kinase, FYVE type zinc finger containing)
- Pou5f1 (POU domain, class 5, transcription factor 1)
- Nusap1 (nucleolar and spindle associated protein 1)
- Pprc1 (peroxisome proliferative activated receptor, gamma, coactivator-related 1)
- Cops2 (COP9 signalosome subunit 2)
- Lin9 (lin-9 DREAM MuvB core complex component)
- Ndufa13 (NADH:ubiquinone oxidoreductase subunit A13)
- Znhit2 (zinc finger, HIT domain containing 2)
- Bub3 (BUB3 mitotic checkpoint protein)
- Gmnn (geminin)
- Egfr (epidermal growth factor receptor)
- Nelfb (negative elongation factor complex member B)
- Exosc2 (exosome component 2)
- Cog1 (component of oligomeric golgi complex 1)
- Nbn (nibrin)
- Zwint (ZW10 interactor)
- Nanog (Nanog homeobox)
- Pot1a (protection of telomeres 1A)
- Ube2i (ubiquitin-conjugating enzyme E2I)
- Eny2 (ENY2 transcription and export complex 2 subunit)
- Zc3h4 (zinc finger CCCH-type containing 4)
- Trrap (transformation/transcription domain-associated protein)
- N6amt1
- Dut (deoxyuridine triphosphatase)
- Fbxo5 (F-box protein 5)
